spindle morphology: absent
Saccharomyces cerevisiae S288C, Saccharomyces Genome Database phenotype annotations

The size, shape, or appearance of the mitotic or meiotic spindle.

Genes whose perturbation gives this phenotype (2):
- BBP1 (Bbp1p): repressible, classical genetics, no nuclear spindles connecting SPBs are observed, in either large budded or unbudded cells PMID:8913743
- CDC40 (Cdc40p): conditional, classical genetics, elevated temperature (36°C) | alpha factor block release, neither SPBs with extranuclear asters nor mitotic spindles are formed in synchronized cells PMID:7753021
